Set: TG(18:1(11Z)/18:4(6Z,9Z,12Z,15Z)/24:1(15Z))
Species: Homo sapiens
Database: Harmonizome dataset HMDB Metabolites of Enzymes
Link: http://www.hmdb.ca/metabolites/HMDB49581
Set type: metabolite
Association: protein-metabolite associations by manual literature curation
Measurement: association by literature curation

Genes (34):
- APOA1 (apolipoprotein A1)
- APOA4 (apolipoprotein A4)
- APOA5 (apolipoprotein A5)
- APOB (apolipoprotein B)
- APOC3 (apolipoprotein C3)
- APOE (apolipoprotein E)
- CD36 (CD36 molecule (CD36 blood group))
- CEL (carboxyl ester lipase)
- CES1 (carboxylesterase 1)
- CETP (cholesteryl ester transfer protein)
- CPT1A (carnitine palmitoyltransferase 1A)
- CPT1B (carnitine palmitoyltransferase 1B)
- CPT2 (carnitine palmitoyltransferase 2)
- DGAT1 (diacylglycerol O-acyltransferase 1)
- DGAT2 (diacylglycerol O-acyltransferase 2)
- LIPA (lipase A, lysosomal acid type)
- LIPC (lipase C, hepatic type)
- LIPE (lipase E, hormone sensitive type)
- LIPF (lipase F, gastric type)
- LIPG (lipase G, endothelial type)
- LPL (lipoprotein lipase)
- MGLL (monoglyceride lipase)
- MOGAT1 (monoacylglycerol O-acyltransferase 1)
- MOGAT2 (monoacylglycerol O-acyltransferase 2)
- MOGAT3 (monoacylglycerol O-acyltransferase 3)
- MTTP (microsomal triglyceride transfer protein)
- P4HB (prolyl 4-hydroxylase subunit beta)
- PLB1 (phospholipase B1)
- PNLIP (pancreatic lipase)
- PNLIPRP1 (pancreatic lipase related protein 1)
- PNLIPRP2 (pancreatic lipase related protein 2 (gene/pseudogene))
- PNPLA3 (patatin like domain 3, 1-acylglycerol-3-phosphate O-acyltransferase)
- PNPLA4 (patatin like domain 4, phospholipase and triacylglycerol lipase)
- SLC27A1 (solute carrier family 27 member 1)
